cellular response to iron ion starvation
Candida tropicalis MYA-3404, Gene Ontology annotations

Any process that results in a change in state or activity of a cell (in terms of movement, secretion, enzyme production, gene expression, etc.) as a result of deprivation of iron ions.

Identifier: GO:0010106
Parent terms: is a cellular response to starvation; part of intracellular iron ion homeostasis
Aspect: biological process
Evidence codes: IEA electronic annotation

Genes annotated directly: acts upstream of or within, IEA (4):
FTR1, RIM101, SEF1, FET33
